Carcinoma, Cervical
Homo sapiens, miEAA, HMDD precursor

microRNAs (108):
hsa-let-7a-5p, hsa-mir-100, hsa-mir-106b, hsa-mir-107, hsa-mir-10a, hsa-mir-1246, hsa-mir-125a, hsa-mir-126, hsa-mir-127, hsa-mir-1284, hsa-mir-1290, hsa-mir-1297, hsa-mir-130a, hsa-mir-132, hsa-mir-135b, hsa-mir-139, hsa-mir-140, hsa-mir-141, hsa-mir-142, hsa-mir-143, hsa-mir-145, hsa-mir-146a, hsa-mir-148a, hsa-mir-148b, hsa-mir-149,
hsa-mir-150, hsa-mir-155, hsa-mir-15a, hsa-mir-15b, hsa-mir-16-2, hsa-mir-17, hsa-mir-181a-2, hsa-mir-182, hsa-mir-183, hsa-mir-187, hsa-mir-188, hsa-mir-18a, hsa-mir-195, hsa-mir-196b, hsa-mir-197, hsa-mir-200a, hsa-mir-200b, hsa-mir-203a, hsa-mir-205, hsa-mir-206, hsa-mir-20a, hsa-mir-20b, hsa-mir-21, hsa-mir-210, hsa-mir-211,
hsa-mir-212, hsa-mir-214, hsa-mir-215, hsa-mir-217, hsa-mir-218-1, hsa-mir-218-2, hsa-mir-22, hsa-mir-222, hsa-mir-223, hsa-mir-224, hsa-mir-23b, hsa-mir-25, hsa-mir-26b, hsa-mir-27a, hsa-mir-27b, hsa-mir-2861, hsa-mir-296, hsa-mir-29a, hsa-mir-30b, hsa-mir-31, hsa-mir-320a, hsa-mir-331, hsa-mir-335, hsa-mir-337, hsa-mir-338,
hsa-mir-33a, hsa-mir-342, hsa-mir-346, hsa-mir-34a, hsa-mir-361, hsa-mir-362, hsa-mir-373, hsa-mir-374b, hsa-mir-375, hsa-mir-381, hsa-mir-421, hsa-mir-424, hsa-mir-4262, hsa-mir-429, hsa-mir-432, hsa-mir-433, hsa-mir-485, hsa-mir-491, hsa-mir-494, hsa-mir-497, hsa-mir-502, hsa-mir-503, hsa-mir-506, hsa-mir-518d, hsa-mir-519d,
hsa-mir-520h, hsa-mir-543, hsa-mir-590, hsa-mir-93, hsa-mir-944, hsa-mir-96, hsa-mir-99a, hsa-mir-99b
